GO term: thrombin-activated receptor activity
Species: Gallus gallus
Database: Gene Ontology annotations
Description: A G protein-coupled receptor activity that is activated by cleavage by thrombin, which exposes a tethered ligand corresponding to the new N-terminus, which binds to the receptor and activates it.
Identifier: GO:0015057
Synonyms: thrombin receptor activity; thrombin receptor activity, G-protein coupled
Parent terms: is a proteinase-activated receptor activity
Aspect: molecular function
Evidence codes: IEA electronic annotation

Genes annotated directly: enables, IEA (5):
F2RL3, P2RY8, LOC416197, F2RL1, F2RL2
